Organism: Macaca mulatta
Source: Gene Ontology annotations
Aspect: molecular function
Evidence codes: IEA electronic annotation

Genes annotated directly (1):
- ARRDC3 (arrestin domain containing 3): enables, IEA

GO term: beta-3 adrenergic receptor binding
Binding to a beta-3 adrenergic receptor.
Identifier: GO:0031699
Parent terms: is a adrenergic receptor binding
